GO term: positive regulation of mononuclear cell migration
Species: Rattus norvegicus
Database: Gene Ontology annotations
Description: Any process that increases the rate, frequency or extent of mononuclear cell migration. Mononuclear cell migration is the movement of a mononuclear cell within or between different tissues and organs of the body.
Identifier: GO:0071677
Synonyms: up regulation of mononuclear cell migration; up-regulation of mononuclear cell migration; upregulation of mononuclear cell migration
Parent terms: is a positive regulation of leukocyte migration; is a regulation of mononuclear cell migration
Regulates: positively regulates mononuclear cell migration
Child terms with annotated genes: positive regulation of monocyte chemotaxis (24); positive regulation of macrophage migration (29); positive regulation of lymphocyte migration (46); positive regulation of monocyte extravasation (5); positive regulation of dendritic cell chemotaxis (10)
Aspect: biological process
Evidence codes: IDA direct assay; IEA electronic annotation; IMP mutant phenotype; ISO sequence orthology

Genes annotated directly (5):
- Aif1 (allograft inflammatory factor 1): involved in, ISO
- Csf1 (colony stimulating factor 1): involved in, IMP PMID:11499013
- Il4 (interleukin 4): involved in, IDA PMID:11071660; IEA
- Lgals3 (galectin 3): involved in, ISO
- Tgfb1 (transforming growth factor, beta 1): involved in, IMP PMID:26923362

Further genes annotated to more specific terms (96):
Tnfsf18, Dock8, Abl2, Slamf1, Trem1, Cxcl10, Abl1, Madcam1, Creb3, Nedd9, Akirin1, Adam8, Defb25, Cmklr1, Tmem102, Ccr2, Cd99l2, Ccl3, Spi1, P2ry12, Lgmn, Thbs1, C5ar1, Selenok, Cx3cr1,
Csf1r, Ano6, P2rx4, Pla2g7, Jam3, Ccl27, Mdk, Calr, C1qbp, Ccr7, Cxcl13, Cxcl12, Stk39, Spn, Ptk2b, Rarres2, Adam10, Mospd2, Cxcl17, S100a14, Mmp14, Rtn4, Ptgdr2, Ager, Rhoa,
Ccl20, Jam2, Adam17, Ccl5, Ccl4, Ccl21, Ccr1, Serpine1, Defb43, Pycard, Trpv4, Ccl1, Il34, Il12a, Hmgb1, Oxsr1, Cd47, Tnfrsf14, Ascl2, Pdgfd, Mapk1, Fpr2, Cxcl14, Ccl7, Fadd,
Itgb3, C3ar1, Ccr1l1, Itga4, App, Ccl2, Gas6, Xcl1, Mapk3, Cx3cl1, Med23, Trem2, Ccr6, Mstn, Ptk2, Wnk1, Tnfsf14, Wnt5a, P4hb, Lgals5, Ptprj
